Organism: Danio rerio
Source: Gene Ontology annotations
Aspect: molecular function
Evidence codes: IBA biological aspect of ancestor; IEA electronic annotation

Genes annotated directly (2):
- mocs3 (molybdenum cofactor synthesis 3): enables, IBA
- tstd3: enables, IEA

GO term: thiosulfate-cyanide sulfurtransferase activity
Catalysis of the reaction: thiosulfate + hydrogen cyanide = thiocyanate + sulfite + 2 H+.
Identifier: GO:0004792
Parent terms: is a sulfurtransferase activity
